Organism: Homo sapiens
Source: MSigDB 2026.2.Hs, GO cellular component

Members (73):
- SF3B3 (splicing factor 3b subunit 3)
- SF3B4 (splicing factor 3b subunit 4)
- SART1 (spliceosome associated factor 1, recruiter of U4/U6.U5 tri-snRNP)
- IK (IK cytokine)
- PRPF38A (pre-mRNA processing factor 38A)
- KIN (Kin17 DNA and RNA binding protein)
- CWC27 (CWC27 spliceosome associated cyclophilin)
- CWC22 (CWC22 spliceosome associated protein)
- SF3A1 (splicing factor 3a subunit 1)
- USP39 (ubiquitin specific peptidase 39)
- LSM7 (LSM7 homolog, U6 small nuclear RNA and mRNA degradation associated)
- PRPF4 (pre-mRNA splicing tri-snRNP complex factor PRPF4)
- SNRPA (small nuclear ribonucleoprotein polypeptide A)
- DHX16 (DEAH-box helicase 16)
- LSM8 (LSM8 homolog, U6 small nuclear RNA associated)
- SF3A2 (splicing factor 3a subunit 2)
- ZMAT2 (zinc finger matrin-type 2)
- SNRNP40 (small nuclear ribonucleoprotein U5 subunit 40)
- MFAP1 (microfibril associated protein 1)
- SNRPGP15 (small nuclear ribonucleoprotein polypeptide G pseudogene 15)
- SNRPC (small nuclear ribonucleoprotein polypeptide C)
- RBMXL3 (RBMX like 3)
- ZMAT5 (zinc finger matrin-type 5)
- SF3B1 (splicing factor 3b subunit 1)
- LSM2 (LSM2 homolog, U6 small nuclear RNA and mRNA degradation associated)
- LSM5 (LSM5 homolog, U6 small nuclear RNA and mRNA degradation associated)
- PRPF6 (pre-mRNA processing factor 6)
- EFTUD2 (elongation factor Tu GTP binding domain containing 2)
- LSM4 (LSM4 homolog, U6 small nuclear RNA and mRNA degradation associated)
- SNRNP27 (small nuclear ribonucleoprotein U4/U6.U5 subunit 27)
- PRPF31 (pre-mRNA processing factor 31)
- LSM3 (LSM3 homolog, U6 small nuclear RNA and mRNA degradation associated)
- SNU13 (small nuclear ribonucleoprotein 13)
- SNIP1 (Smad nuclear interacting protein 1)
- PRPF3 (pre-mRNA processing factor 3)
- BUD13 (BUD13 spliceosome associated protein)
- PRPF38B (pre-mRNA processing factor 38B)
- SNRPD1 (small nuclear ribonucleoprotein D1 polypeptide)
- LSM6 (LSM6 homolog, U6 small nuclear RNA and mRNA degradation associated)
- SF3A3 (splicing factor 3a subunit 3)
- TXNL4B (thioredoxin like 4B)
- RBM42 (RNA binding motif protein 42)
- PRPF8 (pre-mRNA processing factor 8)
- SNRNP48 (small nuclear ribonucleoprotein U11/U12 subunit 48)
- SMU1 (SMU1 DNA replication regulator and spliceosomal factor)
- CENATAC (centrosomal AT-AC splicing factor)
- SNRNP200 (small nuclear ribonucleoprotein U5 subunit 200)
- SNRPF (small nuclear ribonucleoprotein polypeptide F)
- SNRNP70 (small nuclear ribonucleoprotein U1 subunit 70)
- SNRPD2 (small nuclear ribonucleoprotein D2 polypeptide)
- SF3B6 (splicing factor 3b subunit 6)
- SRRM2 (serine/arginine repetitive matrix 2)
- TXNL4A (thioredoxin like 4A)
- RBMX2 (RNA binding motif protein X-linked 2)
- PDCD7 (programmed cell death 7)
- RNF113A (ring finger protein 113A)
- DDX23 (DEAD-box helicase 23)
- PHF5A (PHD finger protein 5A)
- SF3B5 (splicing factor 3b subunit 5)
- PRP4K (pre-mRNA processing factor kinase PRP4K)
- SNRPB2 (small nuclear ribonucleoprotein polypeptide B2)
- SNRPE (small nuclear ribonucleoprotein polypeptide E)
- SF3B2 (splicing factor 3b subunit 2)
- SCNM1 (sodium channel modifier 1)
- SNRPB (small nuclear ribonucleoprotein polypeptides B and B1)
- SNRNP35 (small nuclear ribonucleoprotein U11/U12 subunit 35)
- SNRPG (small nuclear ribonucleoprotein polypeptide G)
- SNRPD3 (small nuclear ribonucleoprotein D3 polypeptide)
- WBP4 (WW domain binding protein 4)
- SNRPA1 (small nuclear ribonucleoprotein polypeptide A')
- SNRNP25 (small nuclear ribonucleoprotein U11/U12 subunit 25)
- RBMXL2 (RBMX like 2)
- MAGOHB (mago homolog B, exon junction complex subunit)

Gene set: GOCC_PRECATALYTIC_SPLICEOSOME
precatalytic spliceosome
Exact source: GO:0071011
